Transcription factor: TIGD1 (tigger transposable element derived 1)
Species: Homo sapiens
Database: ChEA3 tissue library, lymphatic
Content: genes co-expressed with the factor in samples of this tissue

Co-expressed genes (300):
FBXO15, CCDC169, B4GALNT2, INTU, ADAM32, SPTLC3, ERVW-1, NOPCHAP1, ZNF670-ZNF695, TRAPPC3L, FGF13, LHFPL5, GADL1, ZNF471, TPRXL, RP11-484L7.2, ZDHHC15, EFHC1, CLN5, BRWD1, VPS13D, ARHGAP5, USP34, MYLK3, ZNF37A,
RP11-9J18.1, TAS2R30, TEX35, ADGB, FRK, ZBTB20, SRD5A1, BLTP1, BIRC6, ZEB2, CYP46A1, NXNL2, EPPIN, POTEC, LPP, ATP5PDP4, RP11-712L6.8, TMEM14EP, AKR1B15, SHOC1, RP11-631M6.3, TECRL, ALPK1, ATP5F1AP10, KCNV1,
POU5F2, STK33, CFAP69, ACOT11, VPS13C, AC008072.1, TPH2, DICER1, TMC2, NAV3, PEAK1, RP11-124L9.2, RALGAPA1, RPS4XP5, FER, RPAP2, LCLAT1, CORIN, RP11-648L3.1, CHD9, WDFY3, MTRNR2L1, SZT2, NBPF19, SMAD2,
GSTO2, MKLN1, NF1, RP4-593M8.1, TUT7, ZBTB37, CYB5R5, DELEC1, PRDM7, AC121251.1, VPS13B, SYNE1, CLASP2, TTC7B, IFNK, RP11-536C10.3, CTD-2554C21.2, STAB2, PCNX1, RP11-455G16.1, BPIFA3, CCDC125, SLC5A12, RP11-848G14.5, AC069063.1,
MCF2L2, ASH1L, CEP350, SCAF11, TACC1, RP11-673D15.7, SCAND3P1, SNX13, PURA, ZNF493, ACAP2, SHISA9, CPEB4, INSR, GDAP2, AF196972.3, DOP1A, MYO9A, RP11-108A14.2, EPPK1, ZC3H11D, MBD5, ARF1P2, MTRNR2L12, AL023806.1,
AKAP9, TBCAP2, OR5BP1P, ZNF780A, RP11-1110J8.1, VCAN, MTRFR, IGFL4, SMCHD1, DMXL2, AC004945.1, SYNE2, CDH11, RREB1, PSD3, RP11-477E3.2, RP11-255H23.5, FRYL, TET2, CTB-51E13.1, MGA, OLA1P3, OR5AO1P, CCNJP2, CACNB4,
PRDM5, PPP6R3, PCDHA4, SHPRH, FAM228B, ARFGEF1, CYB5R4, NUFIP2, KATNBL1P5, ALMS1, SPATA6L, RP11-93M12.1, PCDH17, RP11-384A12.1, MON2, KMT2C, ZNF37BP, RP11-123C21.1, PCDH7, RPS29P22, RP11-588D3.1, CCDC30, KIAA2012, ZNF621, VPS13A,
ITGA1, RICTOR, COL10A1, ZNF91, PATE4, PLXNC1, IGHV4-55, SPG11, RNF169, CFLAR, BAZ2B, ERCC6L2, ZNF160, TRAJ19, AL138706.1, USP45, BRD10, JMJD1C, DMXL1, SUMO2P8, SOD2, ZNF480, HMGN1P24, RPL21P32, NAT8B,
DDHD1, RP3-340B19.5, RP11-274B21.1, ANKRD36, MYORG, SNX18P4, GOLGB1, PDS5B, IGHG2, RP11-136F16.2, WTIP, SDK1, SPATA17, CPLANE1, USP15, PUS7L, ZNF451, RP11-358D17.1, ALG10B, C2CD2, RBM47, RP11-611O2.6, MACF1, GLIPR1L1, AL354822.1,
FAM47E, OVCH2, TTC34, MAN1A2, UBR5, AC104651.3, CHD6, AC022819.1, RP11-777B9.5, CSPG4P12, MTCYBP14, GOLGA4, ZNF484, XRCC2, OR11A1, MTND5P32, CAPS2, ZSCAN30, MIPOL1, UBR4, SMG1, RP11-2A1.1, FAM241A, HNRNPA1P54, MED13,
DST, CCSER1, MTCYBP23, RP11-646I6.3, LINC02898, RP11-676B18.2, SMG1P3, MYCBP2, TMTC1, RP11-185O21.1, ASPA, CHP2, UNC80, ZNF141, RP11-749H20.3, RP11-272L13.2, AC003989.4, ZNF678, RP11-8L18.3, MTCO3P2, NIPBL, ZNF407, RP11-641C17.3, CHRM5, RP11-1264N5.1,
TASOR2, RP11-568G11.4, KIAA1328, CCDC144A, MTAP, TBC1D32, MAGI2, ATM, NBEA, ZNF233, GLB1L3, VGLL3, EIF4A1P1, FAM135A, FYB2, RP11-767L7.2, RAPGEF5, CCDC144BP, CEP295NL, PLEKHA5, APPL2, PITPNM3, SON, AC026348.1, TTC3
